Organism: Mus musculus
Source: Gene Ontology annotations
Aspect: biological process
Evidence codes: IEA electronic annotation; IMP mutant phenotype; ISO sequence orthology

Genes annotated directly (4):
- Bcl2l1 (BCL2-like 1): involved in, ISO
- Nlgn1 (neuroligin 1): involved in, IMP PMID:19628693; ISO
- Slc4a8 (solute carrier family 4 (anion exchanger), member 8): acts upstream of or within, IMP (occurs in hippocampal neuron; occurs in hippocampal formation; causally upstream of modulation of chemical synaptic transmission) PMID:21593314
- Dnm1l (dynamin 1-like): involved in, ISO; IEA

Further genes annotated to more specific terms (4):
- Cacna1b (calcium channel, voltage-dependent, N type, alpha 1B subunit)
- Cacna1d (calcium channel, voltage-dependent, L type, alpha 1D subunit)
- Ppp3ca (protein phosphatase 3, catalytic subunit, alpha isoform)
- Syt1 (synaptotagmin I)

GO term: positive regulation of synaptic vesicle exocytosis
Any process that activates or increases the frequency, rate or extent of synaptic vesicle exocytosis.
Identifier: GO:2000302
Parent terms: is a positive regulation of neurotransmitter secretion; is a positive regulation of regulated secretory pathway; is a regulation of synaptic vesicle exocytosis
Regulates: positively regulates synaptic vesicle exocytosis
Child terms with annotated genes: induction of synaptic vesicle exocytosis by positive regulation of presynaptic cytosolic calcium ion concentration (1); positive regulation of calcium ion-dependent exocytosis of neurotransmitter (3)
